Organism: Drosophila melanogaster
Source: FlyEnrichr library GO Cellular Component 2018
Set type: genes annotated to a Gene Ontology cellular component

Genes (131):
Abl, Abp1, Acsl, Apc, Aplip1, arm, armi, beta-Spec, bsk, CadN, CaMKII, Catsup, Cdc42, Cdk5alpha, CG13531, CG34353, CG6805, CG9784, ckn, CLIP-190, Cpn, Dab, drl, drpr, Dscam1,
ena, Fas2, Fmr1, fra, fry, futsch, fzr, gek, gogo, Gr10a, Gr10b, Gr21a, Gr22a, Gr22b, Gr22c, Gr22d, Gr22e, Gr22f, Gr23a, Gr28a, Gr28b, Gr2a, Gr32a, Gr33a, Gr36a,
Gr36b, Gr36c, Gr39a, Gr39b, Gr43a, Gr47b, Gr57a, Gr58a, Gr58b, Gr59a, Gr59b, Gr59c, Gr59d, Gr59e, Gr59f, Gr63a, Gr66a, Gr68a, Gr77a, Gr8a, Gr92a, Gr93a, Gr93b, Gr93c, Gr93d,
Gr94a, Gr97a, Gr98a, Gr98b, Gr98c, Gr98d, Gr9a, heca, hep, Imp, InR, kcc, klg, kra, Lar, Lis-1, mas, Mkk4, Nak, nrv2, nudE, path, plum, pre-mod(mdg4)-AD, Prosap,
Psn, Ptp10D, Ptp4E, Ptp69D, Ptp99A, pyd, Rdl, Ret, ringer, robo1, robo2, robo3, Ror, rpk, Rtnl1, Sac1, Scamp, SerT, sgg, Shaw, Shawl, shi, smo, sNPF, tau,
trc, trio, unc-104, Unc-76, wnd, wrapper

Gene set: axon (GO:0030424)
